immunoglobulin receptor binding
Homo sapiens, Harmonizome dataset GO Molecular Function Annotations 2025

Interacting selectively and non-covalently with one or more specific sites on an immunoglobulin receptor molecule. (Gene Ontology, GO_0034987)

Link: http://amigo.geneontology.org/amigo/term/GO:0034987
Set type: molecular function
Association: gene-molecular function associations from curated gene annotations
Measurement: association by literature curation

Genes (8):
ADAM15, ADAM28, ADAM8, CR2, FES, FGR, JCHAIN, TARM1
